# Duodenitis

Organism: Homo sapiens
Source: Human Phenotype Ontology gene annotations

Inflammation of the lining of the upper small intestine (duodenum).

Genes with this phenotype in their diseases (6):
- IRF4 (interferon regulatory factor 4): immunodeficiency 131 (OMIM:621097, 1/1)
- PTCRA (pre T cell antigen receptor alpha): immunodeficiency 126, susceptibility to (OMIM:620931, 1/1)
- CARD8 (caspase recruitment domain family member 8): inflammatory bowel disease 30 (OMIM:619079)
- IPO8 (importin 8): VISS syndrome (OMIM:619472, 1/12)
- ADAM17 (ADAM metallopeptidase domain 17): inflammatory skin and bowel disease, neonatal, 1 (OMIM:614328, 2/2)
- FLT3LG (fms related receptor tyrosine kinase 3 ligand): immunodeficiency 125 (OMIM:620926, 1/1)

Identifier: HP:0033117
Synonyms: Duodenal inflammation
Parent terms: is a Abnormal duodenum morphology
